# spermatogenic failure 1

Organism: Xenopus laevis
Source: Alliance of Genome Resources disease annotations
Evidence codes: IEA electronic annotation

A spermatogenic failure that is characterized by autosomal recessive inheritance of spermatogenic failure resulting from meiotic defects.

Associated genes (2):
- sycp2.L (synaptonemal complex protein 2 L homeolog): implicated via orthology, IEA based on SYCP2 (Hsa)
- sycp2.S (synaptonemal complex protein 2 S homeolog): implicated via orthology, IEA based on SYCP2 (Hsa)

Identifier: DOID:0070188
Synonyms: oligochiasmatic infertility; oligochiasmic infertility; oligosynaptic infertility; SPGF1
Parent terms: is a spermatogenic failure
